Cell type: Ventral forebrain, Embryonic stem cells
Species: Homo sapiens
Database: singleCellBase
Papers: Modeling neural tube development by differentiation of human embryonic stem cells in a microfluidic WNT gradient
Tissue: Embryonic stem cells

Markers, PMID 32451506 (3):
- NKX2-1 (NK2 homeobox 1)
- NKX6-1 (NK6 homeobox 1)
- SIX6 (SIX homeobox 6)
